Organism: Drosophila melanogaster
Source: TFLink, small-scale evidence

Targets (2):
- eve (even skipped): DNase I footprinting,electrophoretic mobility shift assay,inferred by curator [ORegAnno,REDfly]; PMID 1672661, 8787744, 26578589, 20965965
- gsb (gooseberry): DNase I footprinting,electrophoretic mobility shift assay,inferred by curator [ORegAnno,REDfly]; PMID 7906390, 10885752, 26578589, 8670876, 20965965

Transcription factor: prd (paired)
